# GO0051059 nf kappab binding

Organism: Mus musculus
Source: miEAA, miRWalk GO mature

microRNAs (11):
mmu-miR-124-3p mmu-mir-132 mmu-miR-132-3p mmu-miR-17-5p mmu-miR-19b-3p mmu-miR-1a-3p mmu-miR-26a-5p mmu-miR-30e-5p mmu-miR-31-5p mmu-miR-324-3p mmu-miR-9-5p
